clamp
Homo sapiens, Harmonizome dataset GeneRIF Biological Term Annotations

Set type: biological term
Association: gene-biological term associations from literature-supported statements describing functions of genes
Measurement: association by literature curation

Genes (44):
MSH4, P2RX2, SCN5A, TNNI3, RAD9A, LIG1, GLRB, SRY, GJB2, STIP1, GLRA2, MUTYH, GABRB2, KCNH2, APEX1, GHRL, GOT1, CPLX1, IL6, HUS1, GLRA1, GABRA1, PTGDS, MSH5, PCNA,
ADIPOQ, HSP90AA1, TOP1, KCNQ1, SLC25A14, RYR2, RAD1, GGT1, C3, GABRG2, TOP2B, SPEF1, MSH2, CFTR, TOP2A, GPT, LEP, KRAS, MSH6
